negative regulation of NIK/NF-kappaB signaling (GO:1901223)
Rattus norvegicus, miEAA, GO Annotations mature

microRNAs (4):
rno-miR-149-5p rno-miR-132-3p rno-miR-21-5p rno-miR-132-5p
